# substitution

Organism: Homo sapiens
Source: Harmonizome dataset GeneRIF Biological Term Annotations
Set type: biological term
Association: gene-biological term associations from literature-supported statements describing functions of genes
Measurement: association by literature curation

Genes (557):
COMT GLUD2 ACVR1 PLOD2 ANO1 HBA2 POLB MS4A2 HRAS LY96 KRT16 KCNQ1 TRIM5 CNTFR PLP1 SLC4A11 CTNS HEXA COL3A1 TSC2 CYP1A2 HCN1 DES HLA-DRB1 TNNT2
KCNJ8 RXFP1 GSTZ1 MYH9 SCNN1B KRT14 AQP4 HLA-C SLC45A2 F8 MDK FCGR2B PIK3CA SUMO1 SLC47A1 ATF6 PRF1 ABCC8 PNKD ANO5 SPINK1 FUS ITGA2B MPG GAST
CLCF1 MYCN COL4A4 CD4 CRYBB2 TSFM PRSS1 HCRT UTS2R PRLR MSH2 APP PRSS50 CREB1 TPMT MPO EGFR HFE SLC28A3 HRH1 CYP27A1 GLRA1 P2RX1 HS1BP3 ACE2
RHCE SELP SLC15A2 SOS1 DVL3 VHL BAX CLTC CYP27B1 LCAT FLT3 ARHGEF12 TGFB1 INS PDE6H CGB3 SMUG1 RYR2 GTF2A1 KRT6C HRH4 OPRM1 KLK3 TMPRSS11A CD3G
LPL RDX PITX3 ADRA2A HIF1A GLDC HBA1 ABO EDA GALC CPT1B GYPB APOC2 SMN2 AAAS P2RY12 PROC CYP17A1 EDN1 TLR4 KCNQ3 IL1B NOTCH3 ATL1 GLB1
DLD RET CA2 LTC4S FSHR ALDH2 CTDP1 SCN1A FGG NOD2 TRPS1 NTRK2 ABCA12 EEF2 ATP7B ACADM HLA-DPB1 RHOB SLC22A4 TREM2 MMP1 WFS1 FKTN POLK HLA-A
WIF1 DISC1 SNCA MTHFR TPP1 CDK4 HMGB2 SERPINC1 SLC29A4 GDF15 PDE6A ACE LRRK2 MPPED2 NSUN2 CRYGD JAK2 CST3 CFH CYP2B6 PMM2 HNF1A NLRC4 PRKCI GSTP1
LIPC PTEN THPO ANK2 PNPLA3 TUBB3 CXCR4 NOS1AP TRPM8 HABP2 APOA1 PPARA RAB27A SOD2 MPZ CACNA1A GJB4 CYP21A2 SUMF1 CD3D OTC RHAG COL4A5 VCP SERPINF1
HTR3A SLC6A4 TNRC6A PRNP HLA-E CYP19A1 LGALS8 NOS2 IFNL3 ALOX12 LAMB3 GCH1 PEX13 HPX SERPINB3 PRKAR1A PRKCG AGRP LITAF BCL2 HLA-DQB1 FGB GJB1 KIT SMO
PAH OGG1 GLA MTMR2 SCN5A EXT2 TAFAZZIN FGFR2 CCN2 G6PD COLGALT1 GRM1 UROS MICB PTPN22 NCF2 VDAC1 KCNJ5 GJA8 MFN2 LRP8 TRIB3 RIPK1 IGF1R COL2A1
MLH1 SET TBXA2R MYOZ2 NPY ABCG2 GATA1 AFP CTSC PRKCB FASN TLR2 MT-ND3 HPRT1 TRPC6 IL17F RCVRN BTK SI COLQ F7 SOD1 COL8A2 LHX3 MLPH
ACSL4 PCNA FTMT IDO1 CYP2C9 FABP6 THBD F2 LDLR GLUD1 FOXL2 CDKN1A AGT VDAC3 RIPK3 NIPA1 KRT9 TBXT VWF VAPB ADRB1 TGFBI LMAN1 NEFL CYP2E1
ATP7A NDUFS1 KCNJ11 POLE F11 WWC1 CFTR F12 FAS APOBEC3G CD46 BBS4 HCN2 ALDOB UCP1 FGF23 AKT1 SLC1A1 SRD5A2 PLEKHG4 RXFP4 ATP6V1B1 IRF5 ADAMTS13 TRBV20-1
BFSP1 FRMD7 MAPK1 COL4A1 PDPK1 MST1R CALCA TUBB1 CHM GABRA1 APOA4 IDUA ST13 KCNMA1 TYR GBA1 GUCY2D IHH CYP11B2 PLA2G7 RYR1 AMPD1 PPARG TNFSF13B HTR2A
BCHE RELA HLA-B TACSTD2 F5 TNFRSF1A MYOC CD44 TTPA KCNH2 TNFSF10 COL1A1 WRN RNASE1 PIP5K1C CDAN1 NEFM GRIN1 BDNF TP53 SFTPC UGT2B15 NDUFAF2 FUT1 CLCN1
APOE CSK AGA NLGN4X APOA5 DDR1 EYS JAG1 SLC24A2 AR CDKN2A SLC40A1 FGFR3 PTGS2 TARDBP CACNB4 EGR1 RAD51 RAPGEF4 ADRB3 MEN1 IL6 KRAS BIRC5 HLA-DPA1
SLC5A2 SLC12A3 PLK1 FCER2 ASCL1 GP1BB CRYAA SLC5A5 MYC DRD2 CYP2C19 OPA1 MBL2 OCRL MEF2A DDC PFKM ABCC2 HJV POLH GIP ABCA1 PDGFRB F9 SRF
SLC41A1 CLPS FABP1 PANK2 RXFP3 OPTN LGI1 TWNK MMP20 NOS3 KRT12 VCAN ITGAM FGR CRYAB GPRC6A CYBB CAV3 GDF9 CDKN2D CD40LG GSTT1 COL6A2 MASP1 HBG2
NAT2 ACADS POLG GPX1 GFAP RTN4 MCFD2 EGR2 COMP CYB5R3 CD40 PLAU NOG YY1 CD55 PAX2 NEU1 KRT83 RHD RP1L1 MITF PARK7 GP1BA RHO CASR
FADD SACS GRN ALB DCN FBN1 GAD1 RNASE3 IRF6 CYBA SERPINB5 ABCC4 CTLA4 FURIN PON1 STK11 NBN ASPA PRPH2 HBB GPIHBP1 CAPN3 PRKN AURKA ITGA2
RHOC RAG1 ABCC1 SLC26A4 COL7A1 BRCA2 SCN4A IL10 IL1RN IGHMBP2 ACVRL1 COQ2 TMPO IL10RA WDR11 TTR PTPN11 ITGB3 AVP ENPP1 CEL TECTA GJB2 SCN9A TF
TNF NPR2 NECTIN1 DYNC2H1 MTUS1 IMPDH1 ABCB1 COL1A2 RPGR TGFBR2 KEL GJB6 TP63 MSTN IRAK1 PSEN1 TSPO UBE2A MIR184 NCF1C CTH COL17A1 ARMS2 ELANE TPH2
NRAS RHOA PAX6 FOXG1 ABCB6 MICA AVPR2
